Organism: Xenopus tropicalis
Source: Gene Ontology annotations
Aspect: molecular function
Evidence codes: IEA electronic annotation

Genes annotated directly (1):
- abat (4-aminobutyrate aminotransferase): enables, IEA

GO term: 4-aminobutyrate:2-oxoglutarate transaminase activity
Catalysis of the reaction: 2-oxoglutarate + 4-aminobutanoate = L-glutamate + succinate semialdehyde.
Identifier: GO:0034386
Parent terms: is a transaminase activity
